SOX13 human tf ARCHS4 coexpression
Homo sapiens, Enrichr library ARCHS4 TFs Coexp

Set type: genes whose expression correlates most with the named gene across public RNA-seq samples
Resource: http://amp.pharm.mssm.edu/archs4

Genes (299):
GSE1, CLDN4, TUBB8P8, TLE6, SEPHS1, NEO1, MKRN6P, EIF4G1, FGFR4, NLRP8, NR2F6, L2HGDH, PODXL, INF2, LRP5, GPR39, LZTS2, TTLL4, SACK1H, OBSL1, NHSL3, PTPRU, CCNB3, PPP1R13B, AP1M2,
GTF3C1, ZNF840P, CDC42BPB, LTBP3, NLRP2, CTB-50L17.10, WNK2, GRB7, SALL2, HAP1, PHC1, KCNK5, PLCB3, MUC1, SELENON, TNS2, ZNF532, MTMR3, PHF8, TJP3, NLRP4, SFRP2, PELP1, CBS, BCL9L,
TUBBP5, C1orf226, POU5F1, ZFP42, SPINT1, F11R, QPRT, FZD7, SEMA3F, AIF1L, STRN4, COL18A1, GEMIN5, HTR3E, AC234582.1, CENPL, KLHDC7A, DNMT3B, NCKAP5L, HES3, TRIM28, CECR2, ST14, RP11-723O4.6, CNOT12,
EPS8L2, LRRN1, TEAD2, FOXP4, TRIM71, DAG1, WDR90, SAMD4B, PRSS8, SREBF1, C13orf42, SCAMP4, ASTL, CBX1, ARID3B, WWC1, ARHGAP39, CAMSAP3, NECTIN2, CYP2S1, CTNND1, DVL3, AGO2, GPC4, TPRXL,
PRDM14, ACTL8, PADI6, IGSF3, KMT2B, ZBTB12, PLEKHA6, PAK4, DDR1, CGNL1, ATN1, ZP2, TEAD3, RHBDF1, RP11-51L5.2, NUCLEOLIN, AMBRA1, NLRP5, LRRK1, JARID2, ATXN3, SEMA6A, SLC25A29, LAMA5, TICRR,
LRIG1, ST3GAL4, BCAM, CBX2, TUBB8P10, TET3, SSH3, DPPA4, NAV2, YAP1, RCOR2, PTPRF, ALDH7A1, CMTM4, GDF9, APELA, BMP15, N4BP3, KIAA1671, LARGE2, MGRN1, PRR15, IGSF9, DNMT1, C6orf132,
SLC38A8, LIN28A, BMPR1A, TCF7L1, RARRES2, BAIAP2L1, ZSCAN10, RBPMS2, MLPH, EPN1, MTA3, MAL2, ZP1, PAWR, ZNF618, PROM2, MTA1, DLG5, DOCK6, SALL4, NECTIN1, RCC2, NLRP13, EPHB4, HCFC1,
DLST, PHC1P1, SLC7A3, EXTL3, TJP2, CELSR1, VIT, VRTN, IGF2BP3, NUMA1, DAB2IP, RBPMS, MYH10, PALM3, PTPRS, TUBB7P, VWA1, SUPT20HL2, HID1, CDH1, FASN, HHLA1, TUBB8P7, AKAP1, PROSER1,
ZAR1, ERBB3, AGRN, SLC7A8, CCDC85C, MYH14, LLGL2, SULF2, FBN3, CASKIN2, L1TD1, RAB17, IPO8, LAD1, BCL9, ZP3, TENT4A, ERBB2, PLXNB1, FRAS1, ESRP1, PRRC2A, KIF26A, TUBB8P9, LOC102724560,
PRR12, OSBPL10, GTF2IRD1, JUP, RGL3, PRLR, NOTCH3, CGN, SCGB3A2, MFGE8, TUBB8B, ARHGEF19, ADGRL1, CEP170B, KPNA7, TNRC18, TJP1, ARHGEF34P, ITSN1, RHPN1, PABPN1L, SCNN1A, MAGI1, EZHIP, PRR36,
VANGL2, TENT5B, TMEM132A, SPINDOC, TTC6, VASH2, PPP1R37, ZP4, CYB561, IGF2BP1, NACC1, GRHL2, ZNF219, NLRP9, TBC1D16, TMEM184A, ACCSL, CARHSP1, NCOR2, CLDN6, HSPA12B, EBLN1, CACNA1H, PPRC1, LSR,
SPRY4, KRT19, SEMA4C, ARHGEF16, EPHA1, PLEKHG4B, UNKL, CDH3, PLEKHA7, SCRIB, ESRP2, C11orf40, FGFR1, SLC22A23, LARGE1, MMP15, ABHD12B, CD24, NASP, PLXNB2, H1-8, HIP1, EHMT2, BCAR1
